7Q11 23 Copy Number Variation Syndrome WP4932
Homo sapiens, Enrichr library WikiPathways 2024 Human

Set type: genes taking part in a curated pathway
Resource: https://www.wikipathways.org/

Genes (104):
ABHD11, ACACA, ACACB, ATF4, ATP5F1A, ATP5F1B, ATP5F1D, ATP5F1E, ATP5MC1, ATP5MC2, ATP5MC3, ATP5PB, ATP5PO, ATPAF1, ATPAF2, BAZ1B, BCL7B, BECN1, BRD4, BTK, BUD23, CDKN1C, CFL1, CHTF18, CLASP1,
CLASP2, CLDN1, CLDN3, CLDN4, CLDN5, CLIP2, CLTC, CTNNB1, DDX21, DEK, DLD, DLST, DNAJC30, EIF2A, EIF2AK3, EIF4H, ELN, ERCC6, FAS, FBLN2, FBLN5, FBN1, FKBP6, FZD9, GAPDH,
GRB2, GRIP1, GTF2I, GTF2IRD1, H2AX, HDAC2, HDAC3, HDAC6, HMGA1, HOXC8, HSPA2, LAT2, LIMK1, MAPK3, METTL27, MLXIPL, MT-ATP6, MT-ATP8, MVB12A, MYBBP1A, MYC, MYO1C, NRG1, NUP62, OGDH,
PCNA, PKLR, PRKG1, RB1, RFC2, RFC5, SF3B1, SMARCA5, SNAP25, SQSTM1, STX1A, TBL2, TMEM270, TRIM50, TSG101, UBE2E1, UBE2E3, UBE2L6, UBIAD1, ULK1, USF1, VAMP2, VPS28, VPS37A, VPS37B,
VPS37C, VPS37D, VPS9D1, WNT2
